# proximal convoluted tubule brush border loss

Organism: Mus musculus (genes given as human orthologs)
Source: Harmonizome dataset MPO Gene-Phenotype Associations
Set type: phenotype
Association: gene-phenotype associations from phenotyping studies of knockout mice
Measurement: association by various assays depending on phenotype

attenuation or degeneration of the microvillus brush border normally present on the luminal surface of epithelial cells of the proximal convoluted tubule; may be associated with renal tubular injury and/or cystic changes (Mammalian Phenotype Ontology, MP_0011352)

Genes (10):
PKHD1, REN, MEP1A, AQP11, RRM2B, MEP1B, INVS, PTGS2, MYO1E, HMOX1

Link: http://www.informatics.jax.org/searches/Phat.cgi?id=MP:0011352
